GOBP_PROTEIN_HOMOOLIGOMERIZATION
Mus musculus, MSigDB 2026.2.Mm, GO biological process

protein homooligomerization

Exact source: GO:0051260

Members (235):
Abca3, Acaca, Acacb, Acot13, Adcy8, Alad, Aldh1a2, Aldh1a3, Aldh9a1, Aldoa, Alox5ap, Als2, Apip, App, Appl2, Aqp11, Aqp2, Aqp4, Aqp5, Arc, Atl1, Atl2, Atl3, B2m, Basp1,
Bcl10, Bend3, Blm, C9, Calhm1, Card11, Card9, Cbr4, Cby1, Cdadc1, Cep57, Chmp2a, Clybl, Comp, Crtc1, Crtc2, Crtc3, Cryz, Cth, Cyren, Defa17, Defa2, Defa23, Defa24, Defa25,
Defa26, Defa27, Defa28, Defa3, Defa30, Defa31, Defa34, Defa40, Defa5, Dele1, Dnm1, Ect2, Ehd1, Ehd3, Ehd4, Elavl1, Evl, Fus, G3bp2, Gbp5, Glra3, Gls, Gnmt, Golga2, Gria3,
Gsdmd, Hcn1, Hprt1, Hsd17b10, Iapp, Icam5, Ikzf4, Itln1, Itpr1, Itpr3, Jmjd6, Kcna1, Kcna10, Kcna2, Kcna3, Kcna4, Kcna5, Kcna6, Kcna7, Kcnb1, Kcnb2, Kcnc1, Kcnc2, Kcnc3, Kcnc4,
Kcnd1, Kcnd2, Kcnd3, Kcnf1, Kcng1, Kcng2, Kcng3, Kcng4, Kcnj12, Kcnj2, Kcnn4, Kcnrg, Kcns1, Kcns2, Kcns3, Kcnt1, Kcnv1, Kcnv2, Kctd1, Kctd10, Kctd11, Kctd12, Kctd12b, Kctd13, Kctd14,
Kctd15, Kctd16, Kctd17, Kctd18, Kctd19, Kctd2, Kctd21, Kctd3, Kctd4, Kctd5, Kctd6, Kctd7, Kctd8, Kctd9, Letm1, Lzts3, Mapt, Mat1a, Mbl1, Mcoln1, Me1, Micu1, Mif, Mlkl, Mospd2,
Mpp2, Nacc2, Ninj1, Nlrc4, Nlrp1a, Nlrp1b, Nlrp3, Nlrp6, Nsf, Osbpl2, Otol1, P2rx3, P2rx7, Palb2, Pdcd6ip, Peg10, Pkd2, Pkd2l1, Pnpt1, Polq, Prf1, Prmt1, Prmt8, Prnd, Prnp,
Prph2, Pxdn, Pycard, Rbmxl1, Ripk2, Ripor2, Rnf112, Rnf135, Rom1, Rs1, Ryr1, Ryr3, Samd1, Samhd1, Scara5, Sgta, Sgtb, Shkbp1, Shmt1, Shmt2, Sigmar1, Slc1a2, Slc1a5, Slc22a1, Slc22a6,
Sod2, Spast, Ssbp1, Steap4, Sycp1, Syp, Tdo2, Tgm2, Thg1l, Tifa, Tk1, Tmem120a, Tmem70, Tnfaip1, Trim72, Trp53bp1, Trpa1, Trpm2, Trpm3, Trpm4, Trpm7, Trpv1, Trpv5, Trpv6, Tspyl5,
Ugt1a1, Ugt2b1, Upb1, Usp16, Vasp, Vps35, Vstm5, Vwa1, Zbtb1, Zfp746
